microRNA set: positive regulation of serotonin secretion (GO:0014064)
Species: Mus musculus
Database: miEAA, GO Annotations indirect mature

microRNAs (1):
mmu-miR-16-5p
